rpc-1 (DNA-directed RNA polymerase subunit)
Caenorhabditis elegans, TransmiR v3, ChIP-seq

Level 1: binding at a predicted promoter (20):
- cel-mir-1829b
- cel-mir-51
- cel-mir-8196b
- cel-mir-8187
- cel-mir-248
- cel-mir-4936
- cel-mir-239a
- cel-mir-270
- cel-mir-230
- cel-mir-249
- cel-mir-2212
- cel-mir-1829c
- cel-mir-8204
- cel-mir-237
- cel-mir-4938
- cel-mir-4812
- cel-mir-1817
- cel-mir-1819
- cel-mir-72
- cel-mir-79

Level 2: binding at a promoter supported by high-throughput data (2):
cel-mir-1823, cel-mir-235
